osteogenesis imperfecta type 12
Rattus norvegicus, Rat Genome Database disease ontology annotations

An osteogenesis imperfecta that has material basis in mutation in the SP7 gene on chromosome 12q13.

Identifier: DOID:0110348
Synonyms: OI12; OI, TYPE XII; Osteogenesis Imperfecta, Type XII
Parent terms: is a autosomal recessive disease; is a osteogenesis imperfecta
Evidence codes: ISO sequence orthology

Genes annotated directly (1):
- Sp7 (Sp7 transcription factor): ISO from OMIM; ISO from ClinVar PMID:25741868
